Organism: Caenorhabditis elegans
Source: Gene Ontology annotations
Aspect: molecular function
Evidence codes: IEA electronic annotation

Genes annotated directly (1):
- B0228.7 (S-methyl-5'-thioadenosine phosphorylase): enables, IEA

Further genes annotated to more specific terms (18):
sqv-6, sir-2.2, upp-1, C11D2.4, pnp-1, tgt-2, tank-1, ppat-1, F45F2.10, parp-2, sir-2.3, tgt-1, parp-1, aprt-1, R12E2.11, lge-1, umps-1, hprt-1

GO term: pentosyltransferase activity
Catalysis of the transfer of a pentosyl group from one compound (donor) to another (acceptor).
Identifier: GO:0016763
Synonyms: transferase activity, transferring pentosyl groups
Parent terms: is a glycosyltransferase activity
Child terms with annotated genes: NAD+ poly-ADP-ribosyltransferase activity (6); amidophosphoribosyltransferase activity (1); orotate phosphoribosyltransferase activity (2); purine-nucleoside phosphorylase activity (2); uracil phosphoribosyltransferase activity (1); tRNA-guanosine(34) queuine transglycosylase activity (3); pyrimidine-nucleoside phosphorylase activity (1); xylosyltransferase activity (2); purine phosphoribosyltransferase activity (2); NAD+-protein mono-ADP-ribosyltransferase activity (3)
